ZBED6 (zinc finger BED-type containing 6)
Homo sapiens, ChEA3 tissue library, hematopoietic

Content: genes co-expressed with the factor in samples of this tissue

Co-expressed genes (300):
TRGJ1, TRGJ2, RP11-310E22.6, RP11-294C11.8, RP11-107K17.2, RP11-368P15.2, RP11-690C23.3, EDRF1, H2AC10P, ZNF862, AC005077.5, GPHN, RP5-998G20.1, ZNF670, HGFAC, BCL6B, KCNH3, RPS15AP7, RP11-22C8.1, AC133965.1, FDPSP3, CTC-359D24.3, LARP1BP1, RP11-544O24.2, SNRPGP16,
EXOC8, RP1-7G5.5, ZNF569, SV2A, CALML4, FGD6, TATDN1P1, REV1, CATSPERE, CCDC181, AC254944.1, GS1-21A4.2, ZNF780B, ZNF736P11Y, PIGX, CTBP2P3, NCAPG2, RAB5CP1, ZC3H11A, MTCO3P21, RCOR1, GLCCI1, ZNF680, INSR, GPR180,
ADGRF5P1, PTP4A1P6, OR2R1P, FUZ, RAP1BP2, H4C3, LYPLAL1, RP11-551L14.8, ILDR1, ZC3HAV1L, FBXO11, RP11-214K3.5, GSTM5, AC138517.6, GALNT3, NTAN1, RP11-474L11.5, DNAH10, MTMR7, BTRC, IGHV3-65, MICAL3, AL590235.1, NPSR1, CAMKK2,
CTB-187L3.1, PATE1, RP13-15M17.1, ZNRF2, MARCKSL1P1, FAM193B, MTMR9, RP11-19J3.5, RP11-65N13.6, JMY, FBXL3, FKBP4P1, AC103563.5, METTL15, ADH1C, FAM228A, METTL21EP, RPL39P36, ETV1, NPM1P36, FAM161A, AP000797.1, ZFYVE16, DNMT3B, ATP13A2,
TUBG2, EIF1AXP1, CLINT1, PDE6D, GPR45, MAP4, RBM15B, RPSAP60, NISCH, AC103563.4, PREP, MTND6P5, MBNL3, MRPL53P1, CAPN6, QTGAL, PDRG1, ZZEF1, SPMIP4, SASS6, AP000769.1, RP11-810P12.6, STMN4, RP11-397P13.7, KANSL3,
RP3-412A9.15, RP1-305G21.1, OSBPL8, KRTAP19-10P, GS1-466O4.2, FTH1P9, AC027612.1, IGFL1P1, SLC30A8, ACTG1P10, SLCO3A1, CSHL1, RP11-329J18.4, RP1-305B16.3, RP11-123C21.3, HAUS6, CSH2, AC017081.1, AC017081.3, BLZF1, RABL2A, INSL4, RPSAP6, CTNNAL1, RP11-137P24.5,
GRB10, GH2, RSF1, SCLT1, RP11-713P14.1, PRKCI, MSRB1P1, RP11-308D16.1, MARCKS, PELI1, NPM1P26, NSFP1, COG3, CSH1, PLGLB1, ANKRD36, ITSN2, RP1-168P16.3, SUPT16H, RP11-266L9.1, HAUS6P1, RPL23AP68, FAM25A, PGAM1P2, PTAR1,
HSP90B2P, GAK, AC018892.8, AC009237.4, FBXW11, APC2, RIMBP3C, GNB4, ANKRD18A, SLMAP, PCM1, RP11-392E22.9, RP3-340H11.2, NINJ1, RPSAP33, RP11-231C14.4, LMAN2L, DHX33, RP11-282M24.1, CTD-2193P3.1, AP005901.1, B4GALT7, KCNAB3, PRKCH, MPP3,
RP11-1085N6.1, INSIG2, AC006499.1, WDFY4, P2RY6, AL136097.1, RPS2P52, OGN, ZNF134, PGM2, FAM185BP, NFAT5, MTRNR2L6, MTND1P11, CPLX4, FNDC3B, PLCG2, PCIF1, SESN3, TOP1P1, MAPK14, GCH1, TNKS, POM121C, RP11-239C9.1,
ARFGEF2, ZNF710, AC090094.1, ZNF354B, AC009022.1, EMC8, ARF1P2, HEXIM2, AC009506.2, ABHD14A-ACY1, GTF2IRD1P1, TENT4A, AKAP9, MRPS16P2, MED21, STAG3, BNIP3P27, RP11-337C18.4, CIMIP4, RP11-347C12.1, SUMO2P6, PABPC4, MTND5P28, PRR13P2, MTRNR2L11,
TAOK1, CDC14A, GARNL3, SLC20A1, MTRNR2L8, RP13-210D15.8, RP11-561C5.7, AC022819.1, MTOR, AHCTF1, RP11-24H1.1, GATAD1, UGT2A1, RPL15P1, NRSN1, ENPP3, RALGAPA2, PI4K2B, RP11-797J4.1, STRN, RAB6A, AC025335.1, DISC1, RP11-167P23.4, RP11-295B17.6,
CASP1, RP11-744K17.8, RBM6, GFI1, RP11-546B8.5, MTRNR2L12, IFT46, AIG1P1, ANO2, PPEF2, SH3TC1, DYNC1LI2, MACF1, RESF1, AC079199.2, SLC25A38P1, RP11-963H4.2, SREK1, PAM, IGHJ2, RP11-180P8.4, SCARB2, MTRNR2L1, ALG1L1P, APPBP2
